Disease: nephrotic syndrome type 9
Species: Homo sapiens
Database: Alliance of Genome Resources disease annotations
Description: A familial nephrotic syndrome characterized by steroid-resistant proteinuria, hypoalbuminemia and edema with onset in the first or second decade of life that has material basis in homozygous or compound heterozygous mutation in the COQ8B gene on chromosome 19q13.
Identifier: DOID:0080391
Synonyms: ADCK4 & COQ8B-RELATED DISORDERS; COQ8B-RELATED CONDITION; NPHS9
Parent terms: is a autosomal recessive disease; is a familial nephrotic syndrome
Evidence codes: IAGP association of genotype and phenotype; IEA electronic annotation

Associated genes (2):
- COQ8A (coenzyme Q8A): implicated via orthology, IEA based on COQ8 (Sce), Coq8 (Dme)
- COQ8B (coenzyme Q8B): implicated via orthology, IEA based on COQ8 (Sce), Coq8 (Dme) | implicated, IAGP
